SREBF1 (sterol regulatory element binding transcription factor 1)
Homo sapiens, ChEA3 tissue library, fibroblast

Content: genes co-expressed with the factor in samples of this tissue

Co-expressed genes (300):
LSS, FADS2, SREBF2, CIC, CNOT12, LDLR, CLCN7, WDR81, LZTS2, GRINA, MEGF8, PLXNB2, TNS2, NUCB1, PLEKHM2, CD81, PLEKHM1, MAN2B1, LAMP1, BTBD2, NAGLU, GAA, MLLT1, PNPLA6, PLXNA1,
FASN, AP2A1, RAB11FIP3, PCNX3, USF2, OPLAH, DAB2IP, TMEM94, ABL1, MID1IP1, LRP1, SCAMP4, ARAP1, RAB3IL1, TSC22D4, ZNF865, DGCR2, TNRC18, OSBPL5, ZDHHC8, INTS1, LLGL1, PDGFRB, SLC38A10, MINK1,
CLIP2, ANAPC2, INF2, TBC1D17, SBNO2, SYMPK, TRAF7, NUMA1, LTBP3, PLXND1, SLC35E2B, ADGRA2, ATG2A, APP, WDTC1, RPTOR, CNTNAP1, CLSTN1, MOGS, PRR12, MRC2, EMILIN1, RAPGEF1, RAI1, CTDSP1,
UPF1, PIP5K1C, TMEM259, HDAC7, DVL2, ZNF358, CSNK1G2, SEC16A, SELENON, EPHX1, ABCA2, TNFRSF1A, MGAT4B, SCAF1, PPP1R9B, PCDHGC3, NLGN2, SNX33, ATN1, TPCN1, MGRN1, BCL9L, PRKCSH, KANK2, ZMIZ2,
ZC3H7B, BAG6, ZSWIM8, CEP170B, AP2A2, PKD1, CARM1, SORBS3, ECE1, ARHGEF11, KMT2B, TBC1D2B, TTYH3, NUMBL, SH3GLB2, CUL7, RP11-958N24.1, PLEC, H6PD, CD276, ATXN2L, ARHGAP23, EML3, CORO1B, ATP13A1,
STAT6, HS1BP3, G6PD, PLBD2, MTSS2, CAPN15, SLC25A23, VASN, SDF4, MGAT1, SLC2A4RG, SCRIB, PPP1R12C, GANAB, LAMB2, DNAJB2, WIZ, FSCN1, RAVER1, CPSF1, CUEDC1, C15orf62, TMEM240, TIMP2, RXRA,
CTDSP2, MAP2K2, TNK2, MROH1, BCAR1, PIEZO1, EHBP1L1, MIB2, CSF1, DMPK, RP11-1212A22.1, SRC, SAMD4B, NCOR2, ARHGEF25, MTA1, FLNA, PGAP6, CHPF2, KIRREL1, PTK7, UBXN6, ATP8B2, EPS8L2, FAM20C,
VEGFB, ADAM15, NSMF, LRP5, SH2B1, CTDNEP1, MAPKAPK2, MED12, LRP10, SLC12A4, SKI, HIRA, INPPL1, MLLT6, TMEM250, SCAP, PKD1P1, ADCY3, LENG8, IGF2R, HDAC10, TBKBP1, MED25, CIZ1, ZBTB7B,
PI4KA, RARA, REPIN1, NCKAP5L, ACIN1, BAHCC1, SYNGAP1, CICP14, ZCCHC24, MYO18A, FKBP10, NOP53, CCAR2, DLST, USP20, DNM1, PTPRS, AGRN, ATXN7L3, CBX7, FLII, MYO1C, ADAM33, SF1, SYDE1,
NELFB, RNF224, GRK2, ZNF598, ULK1, ERF, TBC1D16, TLE5, CASKIN2, EXOC7, SYVN1, CDC42BPB, WDR6, NDST1, LRFN4, TBC1D9B, PKN1, ARHGEF17, PLCD3, IQSEC1, ABR, POLR2A, GLIS2, SRCAP, MAST2,
PIK3R2, AP5Z1, SLC4A2, IRAK1, DVL3, FBLN2, MKNK2, RING1, DAG1, HNRNPUL2-BSCL2, PCDHGB7, COL16A1, POFUT2, PRRC2A, NFATC4, PTPRU, CTIF, EVC, PRKACA, CRTAP, SLC66A2, NFIX, P3H3, KDM4B, PTPN23,
ADCY6, GNB2, ATP2A2, HDAC5, ARHGEF40, MVD, ZBTB47, SSBP4, TMEM127, RRBP1, USP19, PEX5, LYNX1, OBSL1, GCN1, FKBP8, SIX5, TRRAP, MIDN, COL6A2, TRIP6, ZBTB12, TFE3, PPL, FGFR1
